SIN3A (SIN3 transcription regulator family member A) (part 3 of 8)
Homo sapiens, GTRD 20.06

Method: at least one ChIP-seq meta-cluster of the factor in the promoter, -1000 to +100 bp from the transcription start site

Bound genes, continued:
SNX11, BIRC2, TNFRSF10B-AS1, DPYSL3, PKP4, AC131956.1, MIR623, GEM, AKAP11, ZNF665, ZBTB20, RPS15AP1, SLC71A3P, HS6ST2, TIMMDC1, ENSG00000267764, EIF3J, GPI, MIR3180-4, PLS1, MMP24, AC119424.1, ENSG00000249096, MTCL3, PSD,
AC084262.1, TCF7, RPL5, DYNC2I2, AC116036.2, HAVCR2, GLRX3, AP000692.2, PGAP4, CCSAP, HLF, GRK3-AS1, TENM2, ENSG00000258655, COG6, PCGF2, CCDC73, EXOC3, IFT27, ENSG00000230910, AL662884.1, SNORD95, NAGPA, PAQR9, ENSG00000225642,
EME1, ENSG00000283549, RCC2, KBTBD8, ENSG00000258886, LDLRAD4, MT-TP, TNFSF4, SMIM12, CDT1, PEX5L, ENSG00000230500, SEMA4A, RN7SL418P, ENSG00000280181, BCAM, GPR173, MPP1, EGR1, ATXN1L, NTN1, AC090023.2, ENSG00000198211, CBLL1, ZDHHC23,
ENSG00000267398, SAP30-DT, AL121820.2, TCAIM, SLC14A1, ENSG00000268510, AC104564.4, ZNF433, PHB2, AP005120.1, CA8, PLEKHH2, LITAFD, ATRX, HIBADH, TRAF4, THAP7, RNY3, CYP46A1, ENSG00000119812, ENSG00000279172, EBF1, GFPT2, EXOC6, RN7SL809P,
SNORD14A, SNORD2, SEMA4B, ENSG00000259664, ZNF8, NUBP1, NOL12, ENSG00000224786, CSTB, SLC35B1, ZNF37BP, UEVLD, MAP2K4, FST, LCEP4, AC103724.3, KATNIP, HOXD10, ARMC9, RNF157-AS1, LONRF3, SLC31A2, SGSM1, MIR8059, C12orf43,
F2R, ENSG00000274934, OSER1-DT, RNH1, SIPA1, TRBV7-2, RBBP5, ENSG00000280177, CRBN, MSRB1, NCKAP5, RPS18, ELMOD1, DEPDC1B, FBXO32, ENSG00000244560, DRAM2, ENSG00000271483, RAB22A, JADE1, YTHDC1, C1QL1, AC243773.2, LOC124900291, IL7R,
NFE2L1-DT, CD19, ATAD1, NCOA7, S1PR2, MFSD2A, OR51A10P, AC092119.2, MDH1, MAPK8, NSMCE2, KCNMB3, MFSD8, ADM2, ENSG00000253882, MRPS21, RAB18, CNIH3, HGD, SNTG1, SMC3, COL9A3, TRMT1, DDA1, SNORA9,
AKR1D1, AEBP2, MIR6774, MVK, SPRTN, RPS15AP29, RAPGEF4, MIR548A3, TUFT1, KIAA1328, LOC101928952, LNCOC1, ANKRD55, H2BC11, CYBC1, UFSP1, ENSG00000253971, ARHGAP5, NBEAL1, LINC02615, VPS8, PSMD7-DT, WDR27, ZBTB21, CCN5,
LRRC37A11P, RHOJ, ABCF2P1, CRPPA-AS1, STRADA, CXCL6, SHISA3, NUDT15, ENSG00000225039, PEG10, IFI27, PARVB, MATN2, ENSG00000261514, SIX5, RNY4P14, AC010761.6, EPN2, H1-1, ENSG00000257379, ECSCR, TDP2, ABCB8, ENSG00000279086, VPS33A,
VPS35, PPP2R5E, SNX27, AQP10, LITATS1, FKBP15, ADAM32, TP53INP2, EVA1B, AC009086.2, LINC03146, SMO, ENSG00000226703, TUB, ABHD13, DAGLB, C1orf220, MIR148A, PARG, CC2D2B, ZCCHC9, SGCA, GEMIN4, MIR550A2, LGALS8-AS1,
AARSD1, TMEM147-AS1, RNU6-159P, ENSG00000279283, ENSG00000237380, ENSG00000064489, PIGM, DCP2, FGF13-AS1, SDR42E1P2, MIDEAS-AS1, LINC00365, MESD, MIR206, AC108751.4, ENSG00000271192, PET117, SLC25A3, ENSG00000268230, AC007405.3, MAP2K3, TMEM60, TUBA1B, LINC00612, CDKN3,
VOPP1, ATP6V0E2, LYRM4, RN7SL596P, IRAK1, BABAM2-AS2, TTPA, MIR4530, ETV3, PLCH1, AC008703.1, ENSG00000254892, MAP4K2, TTC17, CCSER1, PLPPR2, SLC17A5, NKAPD1, SPOCD1, TIPARP, ARL2-SNX15, METTL1, ZNF57, OR2W5P, ENSG00000263934,
PUDP, AL121772.2, ENSG00000271443, PTPRA, PHACTR3, TWSG1, APOBEC3D, EMC3, TMTC3, C4orf33, NSD2, ENSG00000234115, CCDC124, LPAR1, RAP2C, PPFIA1, NTPCR, TIMELESS, CCT8, CILK1, CRTAP, ENSG00000268858, ENSG00000258445, HEXIM1, ENSG00000235214,
RNA5SP456, AC022007.1, EIF2S3, ABCB1, AC011525.1, IKBKE, TSSK3, MUC20, ENSG00000242337, ZNF865, ENSG00000248101, RPLP1P9, MANEA, GOLM1, PINK1-AS, C17orf67, DYRK3-AS1, AC007405.2, AFTPH, CA13, ENSG00000267280, MIR3929, PATL2, MRNIP-DT, SULT1B1,
SUPT3H, SBK2, OSTF1, CALM1, LGR4, GJB2, NCKAP5L, WDR59, FCHO1, DYNLT1, ENSG00000266728, AL157871.2, ST3GAL1, ENSG00000256742, PDZK1, EEF2, TICAM1, OVOL2, MAP3K9-DT, AL137802.2, SIX3, METTL13, REEP3, ZZZ3, TPCN2,
SNORD1C, CIMIP1, TRAF3IP2-AS1, EREG, LINC02199, AS3MT, ENSG00000260281, TXNIP, AL132801.1, PADI2, MAP7-AS1, TSPAN6, INSR, PNN-AS1, MRI1, RPS10P1, NFKB2, RNU6-1160P, BCR, OSBPL7, AL392046.1, ABHD18, HCCS-DT, ZNF101, RHPN1-AS1,
ENSG00000124224, ROM1, DCAKD, KDM2B, B3GNT7, SRP54, ENSG00000256028, ENSG00000235084, UBAP2, CAMSAP1, CIAO2A, AC114501.3, ZMIZ1-AS1, NIM1K, ZNF776, ENSG00000215734, AL161640.1, BLTP1, GORASP2, AC124067.4, LIN28A, MARCHF11-AS1, ENSG00000274547, NORAD, ENSG00000260430,
GPX1, PURB, ZNF286B, FHL3, NUDT11, NUP43, FGFR2, RBKS, MYO5C, FBXL12, DCTN6-DT, MXRA7, RNY4P24, SRP19, EXOSC6, FRYL, FAM3A, AC011731.1, ENSG00000279157, NEDD1, EIF4E2, SCAMP2, GPR63, IGLV4-69, HAAO,
CALR, LINC02532, EPAS1, R3HDM2, TMEM140, PJA2, SFRP4, PYGM, SNORA24B, CUX1, AHNAK, RNU6-928P, SLC35G2, ENSG00000259251, TIAL1, NAA20, AL353681.1, IL9RP2, ATPAF2, AC026770.1, MIR6825, ACNATP, MAGEL2, TDRKH-AS1, KLK6,
TMC8, BZW2, AL133215.3, TAF1C, COX7B2, ENSG00000236216, NIT2, FBXO46, SGTA, IVD, CD2AP, AIMP2, TFIP11, ELK1, MIR4519, HABP2, BPNT2, KCNK7, POLG, ZNF703, LOC124902105, BID, ENSG00000250309, PLEKHH1, AL392172.1,
COMMD9, LINC01126, SYNE3-AS1, AC004803.1, ZC3HAV1, PHKG1, PPIAP75, AC025539.1, SH2D3C, LRRC8B, NBPF1, TIMM21, SYNE1, AL583722.1, FAM149DP, EEF1A1P3, GCDH, LOC105376440, LIN7C, ENSG00000267101, ENSG00000250061, FAM177B, ZNF44, GPX3, HNRNPH2,
ENSG00000254481, ENSG00000276057, ZNF26, CFAP47, RNF32, LETMD1, INAVA, RABGEF1, UBAC2, ENSG00000261130, HNRNPCP10, HOXA9, LRRTM2, KCNK6, RRM2B, AC239868.3, ENSG00000253917, DNPH1, BTBD19, AC110285.2, MATN3, SLC25A46, ZNF580, TMEM71, MSMP,
CCDC91, STK32A, BUD13-DT, ENSG00000259595, SLC6A16, RAD18, SMYD2, SAV1, KRT8P8, FNIP2, AC243960.3, MTSS2, ENSG00000177337, ENSG00000163156, CDYL2, AGXT2, KATNA1, ZNF398, GPR15LG, CIAO2B, RPL7AP83, CBFA2T3, AC107021.1, LEPROT, UFD1-AS1,
ZFP82, OSGEP, ENSG00000254762, ALDH1A3-AS1, ADGRA1, LCK, ATP13A2, CSF1R, ENSG00000214289, COX6A1, PRDM8, BCRP2, SRPK2, LOC100129573, ENSG00000259498, STOX1, LINC02221, SLC25A10, H2BC9, UTRN, TAF1D, P2RX4, ESF1, DCAF5, SNORA80B,
AL354892.1, TRAV26-1, CITED4, COX19, CENPA, PAAF1, GULP1, FOXK1, THSD1, MMP28, SH2D6, LOC124904363, WDR12, MIR203A, YWHAQ, NUP188, ANKEF1, SLC35G1, SIDT2, RECQL5, ENSG00000267188, DYNLT3, ENSG00000204060, ADGRA2, ENSG00000272273,
ZBTB18, AOX2P, CEP89, CCT6P1, MOSPD2, ENSG00000280200, MRPS35, SMARCAD1, PPP1R3D, ENSG00000257878, MT-TF, GPD1, GDAP1, ADH5, ZNF833P, PHACTR1, LCMT2, ZNF649-AS1, ENSG00000273596, SSH2, SELENBP1, AL109976.1, CDK5R1, PTGER2, ENSG00000254699,
ZNF890P, GFPT1, ILF3, PRICKLE2-AS3, ZNF605, UTP6, PPP1R3C, SEMA3F-AS1, RANBP3, ASTE1, CARHSP1, AC131391.1, DCUN1D5, ITPKB, ENSG00000266036, MICA, SNX6, CSE1L, GK5, KDM5C, ATG7, RPS17, TAPBPL, DENND2B, HERPUD1,
FGF1, AC109464.2, MAPKAP1, HGS, FSCN1, ENSG00000270249, MIR3684, H2BC3, TRANK1, SH3BGRL, RNA5SP101, CDK16, ENSG00000276673, FBXL20, TMEM64, LIMS1-AS1, CHEK2, AC108134.3, SFXN1, SLC1A1, CKAP2L, ENSG00000232437, BMP2K-DT, ATG3, LINC02492,
HLA-E, CHAF1B, TRBJ2-5, FBXW9, RPL7AP82, RMDN1, HNRNPA3P2, ENSG00000270316, ACKR3, CAVIN2, TRRAP, H3C1, CDC45, SLC8B1, LOC100131496, PANK4, TBC1D3P1-DHX40P1, GSKIP, TIMP4, ENSG00000277524, ENSG00000250770, CA5BP1, LRRC34P2, SMCHD1, C8orf76,
TRAPPC4, ENSG00000270699, ZNF430, ENSG00000262222, GTF2B, WHAMM, ENSG00000225904, ENSG00000271606, CCDC80, PDF, EYA4, PMEL, ENSG00000236354, ENSG00000234592, PABPC1L, RNF213, FAM151B-DT, HAUS5, RAB1A, SYN3, KIF23, AL121761.1, CCDC137, MBOAT2, MAGIX,
CCDC28A, EFL1, PRSS12, ZFAT, MPZL1, ZNF264, TMEM186, AC011498.1, CAST, ENSG00000273009, SRR, HHLA2, LOC107984948, ADAM29, LAD1, ENSG00000241143, SOX9-AS1, ABO, AFAP1L1, ING1, ENSG00000254027, PTGFRN, MYDGF, MIR193BHG, CRCP,
MBOAT7, ENSG00000204709, AP001267.1, LINC00578, LARGE2, ATF7IP2, FLG-AS1, SMG9, NRAD1, AL138831.2, ZNF37A, SERINC2, P2RX1, LINC03143, PHKG2, ELK4, CYP4F8, PARP10, C11orf24, TMEM200A, SIDT1, FGF12-AS1, CFAP210, LEPR, ENSG00000214354,
AC025048.1, LOC124903809, TMEM44, LINC01972, RABL6, ENSG00000231956, ABCB9, ENSG00000264920, PTX3, CDC25A, FXYD5, LOC124909383, NDUFB5, ZNF786, PPP1R13B-DT, ENSG00000245750, RSPH4A, TEDC2, SDR16C5, CKMT2-AS1, C7orf57, PLCD3, ATAD3B, HACL1, ENSG00000225911,
CECR2, PHIP, AC244453.2, IL6ST, KCTD21-AS1, STAT3, LINC02035, RNF34, PSMD1, TAPBP, FN1, ZNF426, SPTBN2, ZER1, LMOD1, CHMP2A, AC025280.1, UCA1, ELF1, TSPY26P, ZNF862, OSGEPL1, APOA1, CEP63, ENSG00000251535,
DENND5B, LINC00494, AL096799.1, PDZD9, MIR1273C, ARMC12, MIR3165, TRAF6, ENSG00000272170, LINC01730, ENSG00000259053, CALM2, SLCO2A1, ENSG00000279988, SNCAIP, MRPS16, FASTKD1, PLEKHJ1, TIMP2, PERP, KIF20A, ARFIP2, GPC4, ABHD11, ENSG00000243498,
CD81-AS1, NDOR1, JADE2, SULT1C3, TNRC18, DDX21, GPT, RAB4A, ZNF793-AS1, PTCH1, LARGE1-AS1, MBLAC1, ENSG00000250068, PTPA, MYORG, ENSG00000279198, FOXJ2, KIF2C, ACOX2, POLR2J3-UPK3BL2, AL162171.1, RFFL, RASGRF2, AC104664.1, MAN1B1,
GLYR1, PRKDC, MALSU1, TDH-AS1, AZIN2, LOC124900356, LINC02577, PCSK4, IKZF3, ZSCAN26, LATS2, AVEN, AL136234.1, NOP14, GATA3, MARK2P13, LIN37, DROSHA, IFT81, UQCRB-AS1, ATP5PD, ENSG00000238344, RNF44, BSN, RNF115,
ZNF225, ID4, ENSG00000186704, PRKAR1B, CEP57L1, GGH, ITPR1, ACTG1P25, NUP37, RPAIN, NDUFB7, PARD6A, ENSG00000184414, NCBP3, PARP1, ENSG00000274114, PDCD4, GNL3, TAOK2, SLIT3, LCN9, AC138207.4, ZNF69, PLA2R1, RCOR3,
NCSTN, SVIP, SLC25A27, SMG7-AS1, ENSG00000243831, GHDC, ZNF574, ENSG00000223503, SLCO4A1-AS1, ENSG00000267583, LEMD3, APOB, AK6, MRPL46, NRCAM, ZNF569, ZNF700, TEN1, DDAH2, AC013451.2, PHETA2, LINC01686, ENSG00000265888, SIRT7, FAM162A,
ENSG00000254779, ENSG00000148362, ZDHHC13, ENSG00000273084, LYSMD1, TDRD10, LINC01345, ENSG00000276771, ENSG00000280362, ENSG00000275646, AL732314.6, FZD9, PIWIL4-AS1, ENSG00000260342, NMRAL2P, ENSG00000232947, ENSG00000255085, UBE2C, LBX2, ZNF852, NAT9, ENSG00000283201, USP24, NKX3-2, AC090360.1,
TRIM9, PYCR2, SSR2, RNF41, RDM1, SRI-AS1, STRA6, ENO1-AS1, HSPA14, MTFMT, ENSG00000224407, CLEC1A, ZNF530, CD274, CTNNAL1, TXN2, FAM13C, AC015871.4, C10orf95-AS1, LINC01816, PPAT, ENSG00000262302, OSER1, TMF1, DKK2,
DPH5, ENSG00000260927, AC009088.3, SYNE1-AS1, PSMD8P1, ORC6, SPATA2, DTNB, CCDC171, LINC01864, RAB26, HSPB1, ENSG00000245385, PLEKHA3, LOC100421775, BRD9, SRSF2P1, ZNF468, SAT1-DT, TSPEAR, MNX1, PAPSS1, ZNF518B, AC012615.4, LRRC24,
TEX26-AS2, SUV39H1, ENSG00000270299, FAM217B, CACNB1, EMC6, DCAF7, SNAP25, CCDC170, ENSG00000224671, LOC127814295, CACFD1, ARL3, WFS1, NAT10, ANO8, ENSG00000255641, PON2, GNE, PLAUR, TRPA1, ENSG00000255136, ESYT3, FAM86B3P, ENSG00000231513,
NDUFB11, PRMT2, MRPS15, ABCA15P, INSIG1, ENSG00000214347, GLYATL1-AS1, PRKACB, PAX8-AS1, ZNF407-AS1, ENSG00000254638, ENSG00000226200, HEBP1, CARNMT1, ENSG00000267740, SNORA70, PHLDB1, EDA2R, ANAPC10, H4C2, ADAT3, LIMS2, TNFRSF1B, ENSG00000235901, AC010205.1,
ZNF566-AS1, KRT7-AS, EEF1A1P2, ENSG00000258256, AC006483.2, ENSG00000203804, AC005614.1, HES2, AC020910.5, AC008440.3, ABLIM3, KRT4, RNU1-2, AGAP2-AS1, ENSG00000254363, CYP24A1, ENSG00000223741, AC104411.1, PGC, AL392023.1, EPC2, AC008622.2, FGFR1OP2, RPL7L1P9, SGTB,
SURF4, MIR410, IMP4, LINC00896, ARHGEF19-AS1, RNU6-523P, ANKH, ENSG00000226864, TMEM205, SHH, SLC35B2, BCAN, HTR3A, ENSG00000251661, UCKL1, ENSG00000181135, ENSG00000213999, TMEM116, GATM, TBC1D12, LZIC, AL353600.1, DNAH12, OR6S1, FZD6,
HAPLN1, AL110292.1, C17orf114, PPCDC, DUSP15, AC074286.1, PALD1, RNF225, CCDC116, ENSG00000255326, KCNQ1OT1, HASPIN, TRIB1, COL16A1, FABP3, PPIC, PPP1R3G, AFG3L2, SPTY2D1, VAV3, AC005288.1, GNA13, MKI67, ENSG00000254678, SGCG,
ZNF93, PHOSPHO2, LOC107986453, ENSG00000267278, TCP11L2, NELFCD, CITED1, ENSG00000269352, LOC105370645, CSRP2, PKIA-AS1, TYW5, GRIPAP1, ENSG00000280440, PGPEP1, MIR517C, SLC66A3, SPAG4, AC004908.2, LINC01228, RP9P, MIR4703, AC017053.1, ENSG00000280247, ALDH1B1,
ENSG00000226465, TLR1, ENSG00000240429, ENSG00000253688, NUSAP1, GCNT2, BIN3, FBXO7, RNASEH2C, TMEM260, RPL31, KIFAP3, ENSG00000256763, TBC1D4, BEND3, MYO9B, ENSG00000227133, ENSG00000215790, LIPT2, DIP2A, SCYL2, DNAAF9, ZFAND6, C12orf57, ENSG00000277460,
CDC7, EBP, SLC35A1, MIR4256, LOC124903595, PRDM4, ANGPTL7, AC099811.5, RN7SK, ANKRD20A11P, MAML3, RPL30P5, ENSG00000231345, GPATCH3, TRIM21, ENSG00000254607, STAT2, AC087276.2, ICE2, ENSG00000235044, TBC1D10C, CRAT37, ADAMTS14, ENSG00000223433, MIR4733,
LOC643307, XIRP2, METTL27, ENSG00000261431, ADARB2-AS1, USP43, PRXL2A, CLUH, CHCHD6, SLC6A9, HSPA8, RNU6-694P, TIE1, RBM43, PIBF1, ACADSB, RTL8A, MIR193B, SBNO2, TMEM41A, ENSG00000225981, DUSP11, NOP9, COPS7B, INO80B,
RPL4, ENSG00000259867, LINC01414, MYCL-AS1, TSN, PARD6G-AS1, ASB8, FNDC1, ENSG00000258645, MPI, LNCATV, RPSAP5, SERTAD3, CARTPT, COBLL1, EPS15-AS1, PSMB8-AS1, ADGRG6, AC017006.1, UBR2, LINC02980, CCNH, SMKR1, ENSG00000228917, ENSG00000250256,
FLII, LOC100420879, MRPL20-AS1, SMAD1, ZNF503, RAB33B-AS1, ENSG00000249141, DEMA1, TM9SF1, PTAR1, ENSG00000257155, LINC01720, AC011825.2, ZNF844, ENSG00000225864, AC108058.1, CDH23, PDGFA, ENSG00000255835, MRPL24, UBTFL10, ACSS3, AC007493.2, ZBTB26, BACC1,
CSNK1D, ENSG00000203546, WTIP, DYNLT4, AL132655.3, TAF9, ACVR1C, TRPV3, NCDN, LRIF1, RPLP1P13, SAMTOR, ENSG00000237298, CALN1, ENSG00000273272, RN7SL2, STX16, MID1IP1, APOL3, AC027682.4, FAM171A1, RNF149, HYOU1, AC068724.1, RHPN1,
CFAP251, PTGES2-DT, RNU6-689P, RNA5SP114, ATF7IP, DRC11, RAMP2-AS1, SNAPC2, HACD1, ENSG00000267858, ENSG00000279361, RB1CC1, ISY1, MED21, DNM2, STYK1, LAMA3, C5orf58, UBA5, HLCS, MSMO1, CATSPER4, AC009148.1, RN7SL689P, ENSG00000279613,
MRFAP1L2, C16orf89, B4GAT1, GOLT1B, ENSG00000225422, ZNF282, DNAI3, NDUFAF2, RNU6-188P, DHRS9, PPP3CB, TNRC6C-AS1, WDR45B, CCDC74A, LOC105369147, LY75-CD302, SLITRK6, TRIM67, MBD4, SEMA4D, UBAC1, CAPZB, PIEZO1, MIR4466, FBXL18,
DHX33, NDUFV3, E2F3, RPAP3, PLXND1, PHTF2, ERCC8, TOP3B, RNF39, DTD1, LOC613206, NPEPPS, ATG2A, ENSG00000272556, ENSG00000236643, NRP2, ENSG00000279538, PLCG1-AS1, JOSD1, ARHGAP12, PTCD2, POGLUT3, LINC00898, TEC, CIBAR2,
ENSG00000226965, ZNF529, TFR2, AURKA, KCNK5, USH1C, ZNF341, ENSG00000254182, VASP, KPTN, ENSG00000272822, RPH3AL, ELOVL6, MAP1B, ENSG00000269026, CARD19, AC136475.5, VPS33B, METRNL, ACAP1, SPATA2L, PRDM15, LINC02154, ENSG00000279834, ENSG00000275630,
PRSS21, NUDT3, F7, SMIM29, AC023906.3, ENSG00000172799, SGMS1, CDK5RAP1, TG, RPS11, PIK3R2, MIR199A2, ENTPD7, C1orf87, STAMBP, POLR3F, OR7E158P, GCHFR, MRPL12, CFI, CAND1, ABI3BP, RPS12P25, RPGRIP1, ELAC1,
ENSG00000270504, RNF19B, EPHA1, HERC4, LOC100996437, ZNF774, TIGD2, MAMLD1, PKDCC, S100A13, MYO1B, ENSG00000225975, AL360182.2, TAF15, HADH, THAP6, AL022100.2, ENSG00000268157, NDUFB9, PITPNM3, UBL7, BIRC6, AC006460.1, EYS, NYNRIN,
ENSG00000233524, ZNF761, AL049871.1, ENSG00000233492, TBPL2, DIP2B, RNF220, RTF2, PDGFRB, ENSG00000258999, CMTM7, PDE4DIP, LMCD1, DDX24, TPRN, TSLIG2, SEMA3D, NARF, C3orf70, DENND4A, VSIG10L, AC022364.1, ZNF527, PHKB, STX16-NPEPL1,
ENSG00000238123, AC137834.2, TMED1, LOC105373418, LINC01885, PASK, ENSG00000275559, IRS2, CHML, MBNL1, ZBTB44, UBQLN1-AS1, AC092431.1, PDE4DIPP6, RPL32, POLR3A, SSBP4, MIR661, HSD17B7, AC025580.3, MIR6720, TRMT11, TRIM15, LYPLAL1-DT, CDS2,
AC010735.2, AC079610.1, AP000997.2, ERI1, PPM1K, CSAG4, ACSL1, ARID1B, PRCC, SPINK9, RASA1, SOCS3, ENSG00000231764, TCF20, ENSG00000182109, BORCS5, ENSG00000254178, ENSG00000223478, ABI3, TMEM26-AS1, DOCK1, LZTS2, ABHD1, FNBP1L, CACHD1,
WIPF1, SNAI3-AS1, ENSG00000243024, CCDC30, CEP68, LITAF, SCAMP3, ENSG00000227398, SETD3, SLC7A1, AMER3, LOC101928053, ENSG00000249673, ENSG00000237092, CD70, VPS26A, ADAT1, AL589843.1, CD109, CAMK2G, UCHL1, EIPR1, VIM, SEPTIN7P1, DDX43,
REV1, EXOSC4, LACTB2-AS1, ZNF33A, PABPC4L, ENSG00000223508, LAMB3, EHD4, ENSG00000215464, TOMM7, ZNF84, AC092745.1, ZNF428, AC003101.2, RAB5C, TLE2, ENSG00000261057, UNC119B, STIM1-AS1, LOC124904546, AIF1L, EGLN3, AL451042.1, SCARF1, AC008897.2,
AC068205.1, SF3B3, FLRT2-AS1, MIR1915, MIS12, PATL1-DT, PRIM2, TMEM115, HPSE2, RAB11B-AS1, GTSE1-DT, ARL14EP, SAG, CTSD, ENSG00000214178, GBP1P1, PROM2, Z98752.4, SMARCD2, ENSG00000259424, ZNF549, OAZ1, MESP2, LYAR, MTCO3P46,
ZNF410, ENSG00000241695, ROSSALIND, ENSG00000271414, AL121672.1, DNAJB6, SNX32, SNRPD3, SBNO1, PKIA, GHRHR, TSC22D3, ENSG00000262633, PRKN, GMDS-DT, ENSG00000227028, IFFO1, GAMT, PLEKHG6, ENSG00000213232, THSD7A, ELOVL4, GTPBP2, TSC22D4, PLXNB3,
SUGT1P4-STRA6LP-CCDC180, RBM42, AC020765.2, ILK, DICER1, ENSG00000276089, AC131009.3, ENSG00000261604, LRRC1, AL121895.2, H4C1, ZNF185, TMEM94, PCYOX1, SAP30L-AS1, ZNF607, ENSG00000282912, TMEM120B, CASP9, DDO, ZFPL1, ALAS1, RELL1, SGSM3, MIR200C,
HESX1, CETN3, TGFB1I1, CNIH3-AS2, SLC2A9, AADACP1, ENSG00000257252, ZNF493, COIL, ZNF214, PSMA2, AL121929.1, BEST3, ZNF354A, DMPK, PI4K2A, PHLDB3, POGZ, NIT1, C10orf67-AS1, SP1, LOC107985532, RAB32, ZNF792, RMI2,
LARP4B, MRPL17, RANBP6, LINC01260, SMUG1P1, AC002310.4, VCL, NR2C2AP, ENSG00000273171, ENSG00000215158, ENSG00000261071, OR51Q1, HDAC7, TMED8, FLVCR2, LINC01978, PAOX, ENSG00000260874, KLHL4, ENSG00000273767, PYURF, KLHDC8B, ASRGL1, ENSG00000248334, PKHD1L1,
PLB1, SNX19, PHF8, DDX56, CLDN5, ALG14, LOC107986208, SIAH1, DNAJA4, ENSG00000259349, NRBF2, ZNF8-ERVK3-1, MELTF, PGAM1P1, GATAD1, ENSG00000273049, BLCAP, MRAS, LNCEGFL7OS, ACTR1B, LOC284788, DHX16, MTCL2, ENSG00000254286, ENSG00000215110,
FBRSL1, ENSG00000225138, BZW1, TYK2, PSMG3, SDK2, AC112495.1, EXOSC7, BUB3, CFAP68, MTX1, VMA12, ENSG00000234382, SETD2, TFIP11-DT, AC112493.1, NXPE3, ENSG00000199880, LINC02572, RPL23P4, SEC24B, RNU7-27P, ENSG00000258380, ENSG00000266373, KIF15,
LINC02749, ENSG00000188365, LRP6, DCTN2, RTTN, PCDH10-DT, NFKBIB, MOSMO, TOP1, AXIN2, LINC00869, UGT2A3, SUCLA2-AS1, MINK1, ENSG00000259347, ACOT7, SMIM10L2B, PRDX6, CKS1B, TARS1, TMEM130, MMP17, AC243960.1, PCSK7, ACBD3,
NGRN, NALCN, DNAJB2, PRR27, FMC1, CENPH, THOC7, SLC38A4-AS1, CLDN22, VARS2, DUOX1, FTL, POLR2D, ENSG00000263370, CCDC157, ENSG00000271099, SLC37A3, USP2-AS1, RAPH1, MIR7-3HG, ENSG00000250762, HDAC3, AC018926.3, ZNF718, CSPP1,
LRSAM1, INKA1, PPP2R1B, ISL1, WEE1, DHX15, RIBC1, DUT, SNX25P1, BRF2, ENSG00000218536, RNA5SP43, ENSG00000268750, RPL21P122, PKN1, LOC105372710, LCEP1, HIGD1A, SCAI, CDH3, ENTR1, RNU5A-8P, RARB, ATPAF1, RASIP1,
AC090679.2, ZNF385A, AC097478.3, ENSG00000254554, PLEKHN1, ANGPTL2, ORMDL2, SETX, CHCT1, DNAJC15, ENSG00000229498, SEC14L2, MEX3B, COPS9, TNKS2-DT, TATDN3, ARID3A, ZNF701, DDX59, AC084211.1, ZNF529-AS1, ORAI2, DDB1, GAD2, FOXP1,
CELSR2, KIF1C, TAB1, MIR4258, TRAF5, ENSG00000280333, DYNC2LI1, MDC1, CHCHD5, MPST, ZNF571-AS1, ALG13, FZD2, ENSG00000255401, CAPN8, AC023347.1, CD22, DISP3, AC093278.2, ENSG00000234336, CDKN1A, KCNC3, LINC01646, CRKL, NOS3,
ENSG00000252211, LINC02367, FANCB, SPIN3, MICB, ACSM3, RPL10AP7, AC002310.2, PABIR3, BX470209.1, PARL, ALKBH4, SEC22A, MFNG, ZNF337, SPR, ANKRA2, AC134043.2, CNNM3, MAP3K14, KAT2A, SERPINB9, KCNJ11, CASTOR1, NEK3,
MCMBP, ENSG00000249237, QSER1, HACD2, TRIM5, LOC105374042, AC106870.1, ERICH6-AS1, CHURC1-FNTB, SNX29P2, CTH, YBX1, SNORD65, ENSG00000273137, AMIGO1, ENSG00000277192, FYTTD1, RBL1, MACROD1, RNVU1-2, CIMAP1B, SWI5, KRAS, SLC30A1, LOC646548,
DHRS1, ZNF20, ZCCHC8, LOC124904795, CCDC179, DYNLT2, FMO4, COPB2-DT, GIMAP1-GIMAP5, LDLRAP1, C21orf58, ENSG00000259700, HSPA12A, ZNF429, HNRNPL, ENSG00000118903, RMRP, ZFP41, RNVU1-3, RRS1, ATG4D, AC079352.1, MRGPRG-AS1, PSMD2, CRAT,
AP000487.2, NUDT18, CIAO3, PLPP5, AC092944.1, KCNC2, TMPRSS6, RP1, RAB8A, ENSG00000269303, LINC01194, ENSG00000280554, COL22A1, ZBTB5, USF2, KXD1, COL19A1, SDHAF2, OTUB1, DTNBP1, MIR6779, CNTLN, AC016722.1, HIST2H2AA4, SLC41A2,
ATAD3C, ENSG00000266865, CEBPD, ENSG00000250703, MSL3, ZFYVE19, ENSG00000237054, UVSSA, AL049840.4, TMEM242, RNU6-8, TRUB2, HNRNPR, PLXDC2, DEK, NEURL1B, TRPC4, LINC01484, ENSG00000272139, TRIM3, SLC39A10, AC001226.1, SNORD4A, TSKU-AS1, SPCS2,
MDN1, ENSG00000232739, GHR, RHOF, TRBV12-2, NSMCE1-DT, HSPA9, FMNL1, RPS3P3, CLTC, INTS6L-AS1, RASL12, BBS12, MIR4513, HTR5A, EPHA2, ENSG00000276958, ENSG00000214999, ENSG00000249786, ENSG00000244541, ENTPD2, BAZ1A, AC034198.2, CYB5R4, RCHY1,
AP5Z1, VAV2, ENSG00000258941, LOC390332, LSM11, MB21D2, PRANCR, BRD7, AGXT, NBN, NFIA-AS1, RILP, UGDH-AS1, RAB34, RBSN, ENSG00000253348, PTBP1, ECD, ENSG00000249742, OR13C6P, PI4KA, FBLN1, SEM1, SCG2, ENSG00000274086,
UBQLN4, LINC01336, BBX, MYBBP1A, ARHGAP33, USP12, LINC00943, ENSG00000256148, FEN1, RPL10P15, ENSG00000225880, CDK11B, CHRNB3, CCR7, NCKAP1L, SUCLG2, HNRNPM, MPV17L, ANKS4B, VGLL4, PACRG, ARHGEF3, ADAM12, RNU5F-4P, ITGA1,
REPS2, INPP4A, ENSG00000197099, SNORD3D, RNVU1-27, WBP1, RNF216, SYT8, RN7SKP18, ENSG00000267748, AC024575.1, NHEJ1, TFAP2E, TMEM163, RNU6-1081P, RBM4B, RIC1, FAABTP, USP21, EVL, ENSG00000280160, MAP3K4-AS1, PIK3C2A, ENSG00000255507, RAPGEF3,
TMEM214, ALG1, RNF121, CCDC9, AL450345.1, ENSG00000260213, AC116021.1, ENSG00000249679, ALKBH3, CPE, PCBD1, ENSG00000260170, PFDN6, RN7SL391P, GDF9, IZUMO4, PRDX2, PEA15, SPOUT1, SYCE2, DDR2, PRRT2, AL138762.1, ZBTB10, PKP4-AS1,
ENSG00000257489, MIR4464, DEPDC1-AS1, IFT54, RPL31P29, RNF215, ENSG00000249540, LTN1, FUT4, THOC1, MIAT, TCEAL9P1, TRAF3, ST20-MTHFS, ZNF616, HGSNAT, AMH, MTUS1-DT, LINC01305, ENSG00000237836, GDPD4, AC131274.4, ENSG00000178734, KCNIP1-AS1, HSF4,
ENSG00000214826, ENSG00000271576, PDE8B, DMGDH, RNU2-30P, FGF9, PLD3, HOXB3, ENSG00000272277, PRR15, SLC5A2, TUBAP10, DCBLD2, PCAT19, AADAT, SSR1, ZNF747-DT, GASK1B-AS1, KATNBL1P5, IRX3, ZMYM5, ENSG00000259425, AC095057.2, PIGF, ZNF790,
ZHX1-C8orf76, ENSG00000269800, RNF32-DT, PHYHD1, RWDD3, ZNF732, LOC100419859, HDLBP, ADCY6, DIRC3, ENSG00000278965, LOC105372253, POM121, ENSG00000228709, ZNF528, PDCD1LG2, PLS3-AS1, ZNF787, NECAB2, RCAN1, TIGD3, ENSG00000243766, ENGASE, ADIPOR1, ENSG00000234076,
DNAL1, ANG, YIF1B, STX18-AS1, RICTOR, ADORA2B, RABL2A, PRPF8, CFAP100-DT, PACSIN3, MIR3180-5, DUSP23, C12orf56, PFKP, POPDC2, AC020558.1, LINC02029, TBCCD1, RNU6-230P, RBM39, ZNF626, ZBED3-AS1, EFNA4, ATP8A2, VWA3B,
SURF6, PFKFB1, ENSG00000280032, AC087623.2, ALX1, ENSG00000233656, GNS, SKI, RNU6-340P, LINC02614, NGDN, ELF2, FBXL13, KCNB1, ENSG00000270069, ENSG00000228791, ENSG00000269859, EMSY-DT, TAS2R42, ENSG00000230037, MIR3925, MCPH1, VRK1, ZNF514, HMX3,
SNORA68, AC004223.2, SUPV3L1, CFB, CSE1L-DT, SIGIRR, LOC101060021, LOC105372969, MAPK8IP2, ENSG00000249085, AC092567.1, ZDHHC2, NAIF1, OAZ3, DZIP1L, STX17, ZFHX4, ERBB2, CUL2, SCAF4, RBM10, NT5DC4, PCDHGB6, CSTPP1, GORAB,
SLED1, LAMA1, CABLES2, NPR2, AC008115.3, NRSN2-AS1, FAAH, ANGEL2, OSBPL10, LINC03014, LINC00839, AC012485.1, FCRL3, EDRF1, ENSG00000277795, ARMCX5-GPRASP2, LUC7L3, MIR5708, ZNF540, LOC100652967, CPS1, LGR6, HYCC2, ENSG00000238231, AC026803.2,
TES, ENSG00000283528, WDR47, LOC105374971, TRAV18, LYRM2, GOT2P3, ZFYVE28, RN7SL753P, ALDH1A1, RNU6-1143P, AC007881.3, ARID5A, RN7SL464P, AGFG1, ENSG00000244573, NKD2, ERBIN, AP2S1, ENSG00000280040, MPZL3, FNDC7, FOXC2, ENSG00000204121, ENSG00000279422,
ENSG00000234261, DNAJC14, APOH, PSD4, HNRNPUL2, NDUFB10P2, AP000757.2, MED13L, LXN, SPTB, ARMH3, MIR4512, MAGI1, CTTNBP2, ATM, SYNGR2, AC073326.1, TMOD3, CNOT11, TRIM69, C1orf159, ZSWIM8, UBE2V1P4, SLC35H1, AP003068.1,
RNU1-14P, MORF4L2, AFAP1, PASD1, OAZ2, KCTD16, RPL31P22, LYSMD2, STK3, LNX2, FOXO1, ZNF521, ENSG00000226803, GBE1, KRT19, DTX1, TADA2A, LAP3, ENSG00000255204, NPR1, AC008735.2, RGPD8, SYT14, SMLR1, SLC25A4,
PPM1N, POLR2L, TRAJ7, AF106564.1, ECSIT, UGGT2, EZH2, RNU7-49P, RAB27A, DTNA, FOXK2, SUV39H2, PPP1R3B-AS1, CENPS, FAM222B, SFN, PYCR1, GNAO1-DT, CRTC3, AC233728.1, DPH6, S1PR1, PPA2, SMAD6, HOXD3,
MIR548H3, COPZ1, ENSG00000232554, UBXN10, STING1, PUS1, ENSG00000245281, TIMM23B, RPS2P37, COL18A1-AS2, ELOVL1, LTBP4, ZC2HC1C, NELFA, TMEM274P, AC009061.1, RN7SL178P, SPINT3, MMS19, SOBP, STARD3NL, TNIK, PRKAR2A, PORCN-DT, AC118553.1,
CFAP418, AC099541.1, PLXNC1-AS1, SLC9A3-OT1, CTBP1, ENSG00000260249, FHL2, AL034347.1, MGLL, ESRG, H2AC14, RNU6-456P, PRKD3-DT, MPPE1, TCF15, GAPDHS, SLC27A3, HUNK, PRORSD1P, SNORA80A, SPDL1, LRRC59, TOX2, ATP5MFP1, H4C6,
TEDDM1, RNU6ATAC14P, HCFC1, PIF1, NOS2P4, BASP1, AC011005.4, FAM151B, LOC124900430, RNU6-250P, RSPH1, HAP1, ATP2A1, MRTFB, RPS6KB1, ENSG00000271071, DMTF1-AS1, RNU6-930P, SAMD14, AC079907.1, DNAJB13, AL512303.1, MRPS22, ADGRE2, AC018809.1,
ENSG00000272663, SEMA5A, LIMCH1, IKZF1, RPA3, SRXN1, ENSG00000253695, SLX9, DEPDC5, SPAG6, AQP11, GBX1, CSKMT, ZNF768, PRECSIT, UNC13A, GTF2IRD1, ENSG00000273046, STARD4, ENSG00000242992, H3C6, ATP6V1E1, ENSG00000259522, TMEM263-DT, ENSG00000254333,
FLRT3, LRFN3, ENSG00000279601, ATF7, GPR180, FAM174A-DT, URGCP-MRPS24, TEDC1, FAM20B, SPATS2L, PDK1, WWC1, HNRNPC, HJURP, TRCR1, YWHAE, ZNF502, MEF2C-AS1, DUSP18, SNORD101, ENSG00000250222, SERF2, CYP4F3, ENSG00000266950, ENSG00000124593,
TBC1D9B, ADAD1, ENSG00000256500, ENSG00000267179, RNF146, EPHB1, PTGR2, IL23A, AL022311.1, ENSG00000256966, GTF3C2-AS2, CTBS, SSC4D, UBE3A, SPATA32, NUP214, AC127526.1, LRRC8C-DT, CEBPB-AS1, NEK2-DT, NR1D2, EMILIN1, CSNK2A2, STX1A, H2AC16,
SNHG3, TMEM33, FAM111A, SYNE2, RNF24, S100A10, HEYL, LINC01703, MIR4500HG, CYCS, EZR, ZC2HC1A, TMEM192, AIFM2, VEPH1, TWNK, ZNF79, ARF4, FARSB, CTCFL, ARRB2, TWSG1-DT, ENSG00000247735, MTFR1L, ENSG00000276058,
IFIH1, TBPL1, PSMB8, AC004522.3, MRPS25, AC068492.1, MIR5087, CCDC149, RPS4X, PPP6R1, ENSG00000250362, MYB, CNTNAP2, CCDC144CP, RNU6-135P, NQO1, STAP2, ENSG00000244513, GGACT, HOMER1, DLG1-AS1, ENSG00000273571, ENSG00000272104, PLA2G6, LOC100287856,
VPS4A, MED13, TEX261, AC026726.1, DSE, TEAD4, AC006159.2, WDR1, EVC2, AK9, GIT1, KRT5, BCL2L2, HNRNPAB, ENSG00000216412, FBXO17, VPS9D1-AS1, SDHAP4, ZNF233, AC024909.1, ITGA2, C10orf95, PRRG4, NMNAT2, ENSG00000279916,
RN7SL738P, OR10AK1P, CAPN7, LOC93429, ENSG00000271430, TSEN15, SF3B2, MTTP, MED28-DT, TANC2, AC005606.2, RALGDS, EML6, ZBTB46, AC126696.1, AL117332.1, HLA-C, RNGTT, KANSL1L, ENSG00000108516, SNF8, KIAA1191, DAP, WDR55, AC144450.1
